Organism: Drosophila melanogaster
Source: FlyBase gene groups

Ion channels by gating mechanism (GIC) (306):
Ir68b, Or67c, Gr57a, Or43a, Gr85a, NaCP60E, Shawl, para, Gr22d, GluRIIC, Ir94g, Or71a, CG6927, Or88a, Gr5a, Gr36c, Gr64c, Best1, nan, Gr98c, Gr59c, HisCl1, nAChRalpha4, CngB, Gr93c,
Ir60a, Nmdar2, nAChRbeta2, Ir94a, Or46a, Or74a, EMRE, tipE, clumsy, Ca-alpha1T, Or33c, subdued, Ir92a, GluRIID, Ir40a, Gr98d, Or98b, Ir41a, Gr64f, Gr64b, Ca-beta, NtR, Teh1, Ir7g, Ir67b,
Or7a, Gr92a, Ir52c, MICU3, MICU1, Gr89a, Teh3, nAChRalpha3, Or42b, Gr39a, Shab, Or67a, Gr8a, Best3, Gr98a, Gr10b, Or82a, Or9a, Gr98b, Or83c, Ca-alpha1D, GluRIIB, ort, Or24a, Teh4,
GluRIIA, KCNQ, CngA, Ir94h, Ir94b, Pzl, Ir7b, Ir56d, Gr28b, Gr59f, CG42260, Gr32a, Ir56c, Ir52b, CG17140, cac, Ir8a, Or47a, Gr9a, Lcch3, Or59b, CG3638, CG6938, alka, Gr63a,
Cngl, Gr94a, Stim, Or33a, nompC, Ir68a, CG17139, nAChRalpha7, Ir75c, Ir7f, SecCl, Grl43a, Ir7a, pHCl-1, Ir76b, Gr58b, Gr64e, Or2a, Ir67c, MCU, Gr93d, Gr64a, Ir7c, Orco, sei,
Gr61a, eag, nAChRalpha2, Or67d, Gr22a, Nmdar1, Gr21a, GluRIIE, Or35a, CG16868, Gr33a, Or42a, Grik, Ir52d, Sh, Ir100a, Ir94d, Trpgamma, Ir25a, ppk19, Gr28a, Ca-Ma2d, Or59a, Grl65a, Gr58a,
Gr22e, Or43b, Gr93a, Grl62a, OtopLa, Ir87a, Gr59b, Or85f, slo, Tmem63, Grd, Orai, Ir7d, Gr22f, Ir75b, nAChRalpha1, Gr77a, Ir47a, Grl62b, CG11155, OtopLc, Teh2, ppk26, Ir56b, Gr36a,
Ir54a, nAChRbeta1, iav, Gr43a, Gr39b, Ir20a, Or10a, Best2, pain, CG10470, Ir94c, Gr2a, Axs, RyR, stj, Ir10a, CG10353, Or63a, wwk, Or49a, Piezo, Ir67a, Gr64d, Or45b, Ir94f,
Gr58c, Or83a, Grl36a, Or22c, Or98a, Gr47a, Or19b, Itpr, Gr59e, Shaw, Ir60b, Best4, Ir48b, Ir76a, Or59c, Gr36b, Or33b, nAChRalpha6, ClC-a, SK, Or23a, Or49b, Ir7e, nAChRbeta3, Or85b,
Or94b, Gr68a, Or22b, Or30a, GluClalpha, Or94a, Ir75d, Ir51b, Ir48c, Ir93a, stol, Grl40a, ppk30, Shal, Or85d, Gr93b, Porin2, Grl62c, Or47b, Or65c, GluRIA, ppk, Ir60d, Ir85a, Ir52a,
Or85a, pHCl-2, porin, Or85e, Grl36b, OtopLb, KaiR1D, Tmc, Gr22c, Or22a, rpk, Gr23a, Ir94e, GrlHz, Ir31a, Ekar, Ir75a, Hk, Or85c, phtf, Gr10a, Ih, tty, Gr59d, SLO2,
Or56a, Or1a, Gr59a, Or67b, Gr97a, Or45a, Or65b, Or92a, Rdl, Or69a, Or13a, brv1, Ir84a, Elk, Ir60e, Or19a, GluRIB, Or65a, Ir64a, Ir62a, Ir56a, Gr47b, Grl58a, CG4704, Gr22b,
GPHR, Gr66a, Ir11a, CG8916, nAChRalpha5, Ir21a

Ion channels by conductance (ICC) (316):
alka, Axs, Best1, Best2, Best3, Best4, BI-1, brv1, brv2, brv3, Ca-alpha1D, Ca-alpha1T, Ca-beta, Ca-Ma2d, cac, CG10353, CG10470, CG10864, CG11262, CG12355, CG13801, CG14777, CG14778, CG1662, CG16868,
CG1688, CG2076, CG30048, CG30379, CG31693, CG32262, CG32263, CG33061, CG34396, CG3638, CG42260, CG42340, CG4239, CG42594, CG42638, CG42685, CG43155, CG4704, CG5906, CG6878, CG6927, CG6938, CG7970, CG8916, ClC-a,
Clic, CngA, CngB, Cngl, eag, Elk, EMRE, fwe, galene, GluClalpha, GluRIIA, GluRIIB, GluRIIC, GluRIID, GluRIIE, GPHR, Gr10a, Gr10b, Gr21a, Gr22a, Gr22b, Gr22c, Gr22d, Gr22e, Gr22f,
Gr23a, Gr28a, Gr28b, Gr2a, Gr32a, Gr33a, Gr36a, Gr36b, Gr36c, Gr39a, Gr39b, Gr43a, Gr47a, Gr47b, Gr57a, Gr58a, Gr58b, Gr58c, Gr59a, Gr59b, Gr59c, Gr59d, Gr59e, Gr59f, Gr5a,
Gr61a, Gr63a, Gr64a, Gr64b, Gr64c, Gr64d, Gr64e, Gr64f, Gr66a, Gr68a, Gr77a, Gr85a, Gr89a, Gr8a, Gr92a, Gr93a, Gr93b, Gr93c, Gr93d, Gr94a, Gr97a, Gr98a, Gr98b, Gr98c, Gr98d,
Gr9a, Grd, Grl36a, Grl36b, Grl40a, Grl43a, Grl58a, Grl62a, Grl62b, Grl62c, Grl65a, GrlHz, HisCl1, Hk, hoe1, hoe2, iav, Ih, Irk1, Irk2, Irk3, Itpr, KCNQ, Lcch3, Lfg,
MCU, Mics1, MICU1, MICU3, Mid1, Mpv17, na, Nach, nAChRalpha1, nAChRalpha2, nAChRalpha3, nAChRalpha4, nAChRalpha5, nAChRalpha6, nAChRalpha7, nAChRbeta1, nAChRbeta2, nAChRbeta3, NaCP60E, nan, Nmda1, nompC, Or10a, Or13a, Or19a,
Or19b, Or1a, Or22a, Or22b, Or22c, Or23a, Or24a, Or2a, Or30a, Or33a, Or33b, Or33c, Or35a, Or42a, Or42b, Or43a, Or43b, Or45a, Or45b, Or46a, Or47a, Or47b, Or49a, Or49b, Or56a,
Or59a, Or59b, Or59c, Or63a, Or65a, Or65b, Or65c, Or67a, Or67b, Or67c, Or67d, Or69a, Or71a, Or74a, Or7a, Or82a, Or83a, Or83c, Or85a, Or85b, Or85c, Or85d, Or85e, Or85f, Or88a,
Or92a, Or94a, Or94b, Or98a, Or98b, Or9a, Orai, Orco, Ork1, ort, OtopLa, OtopLb, OtopLc, pain, para, pHCl-1, pHCl-2, Piezo, Pkd2, plh, ppk, ppk10, ppk11, ppk12, ppk13,
ppk14, ppk15, ppk16, ppk17, ppk18, ppk19, ppk20, ppk21, ppk22, ppk23, ppk24, ppk25, ppk26, ppk27, ppk28, ppk29, ppk3, ppk30, ppk31, ppk5, ppk6, ppk7, ppk8, ppk9, PRY,
pyx, Pzl, Rdl, Recs1, rpk, RyR, sand, SecCl, sei, Sh, Shab, Shal, Shaw, Shawl, slo, SLO2, Stim, stj, stol, subdued, Task6, Task7, Teh1, Teh2, Teh3,
Teh4, tipE, Tmc, Tmem63, trp, TrpA1, Trpgamma, trpl, Trpm, Trpml, tty, uex, unc79, unc80, wtrw, wwk

Gene group: Ion channels (IC)
Identifier: FBgg0000582
Parent terms: subgroup of Channels and pores (TMCAP)
Child terms with annotated genes: Ion channels by gating mechanism (GIC) (306); Ion channels by conductance (ICC) (316)
